# ELF4 (E74 like ETS transcription factor 4)

Organism: Homo sapiens
Source: ChEA3 tissue library, ovary
Content: genes co-expressed with the factor in samples of this tissue

Co-expressed genes (300):
PRMT2IP, ACTN4, SNX18P14, SRCAP, HMCN2, ACE, MAP2K7, GRK2, MIDN, HSPB1, OLFML2A, AGPAT3, VPS37B, C2orf81, SDC3, EEF1A1P5, LINC01347, RPL13AP3, TEAD3, KRT18P59, UBAP2L, CHRDL2, SLC9A1, OLFML2B, RALGDS,
GTPBP3, TMPRSS5, SMCO3, PPP1R13B, ELFN1, MYH11, DES, DLX6, GJB3, HDAC7, TP53I11, KDM2A, CD52, CXCR5, ATXN2L, AC027682.1, REM1, RNF44, CTDSP2, MBD1, VAV1, TLR6, MTCL2, PRKCSH, LZTS1,
RP11-291L22.9, SLC35E1, PPP1R18, RAPGEF1, CNR1, C6orf136, LEMD2, STAB1, SLC15A3, MUC2, TFEB, XXBAC-BPG111L9.8, IL10RA, RP11-175B9.2, CAPN1, MYRF, CC2D1B, MECP2, HIP1, CRTC1, ABTB1, RELA, OR5BD1P, KMT2D, STK11,
MEF2D, CLPTM1, SYVN1, UVSSA, MAU2, IRF8, TRAPPC14, NHSL3, TNFRSF1B, SPEN, RP11-98L5.5, NOL4L, SH2D3C, MYO1G, CLC, PTK2B, C11orf96, CAMTA2, OR4A3P, ABO, PACS2, PLVAP, SYS1-DBNDD2, TMEM127, CCDC88C,
PPP1R14BP3, MN1, SPATA6, CORO1A, ARHGAP23, IRF5, FTH1P2, INF2, PLEKHA2, MLXIP, PCNX3, ANKS1A, TET3, TYMP, BCL9L, MARK3, HPS1, VAC14, PACS1, NLRC5, DOCK6, TRIM15, TRPM2, BMP8A, GMIP,
HTATSF1P2, ADGRE5, SAMD9L, NFIC, ITGB2, TOX4, IGF2, BRD1, SMARCB1, UNC13D, PPL, KLK10, ANKRD11, WDR1, TBC1D10B, MELTF, N4BP1, ALOX5, ZNF586, DAB2IP, PCDHB14, MYD88, RBM38, SETD1B, TBC1D22A,
ELL, ARHGAP4, TRANK1, TMC5, MYO9B, NUMBL, CEP170B, PYCARD, TECPR1, JUP, ZC3H4, SART1, PDGFB, SCAND3, FNBP1, FIP1L1, MAML3, CYBC1, KLF13, FCGR2A, ZNF592, EMILIN2, PDLIM3, ADAMTS14, PGAP6,
MUC1, PLXNB2, ELMO3, ADGRG1, EIF3K, PTPN7, CSNK1D, CYTH1, MARK2, ELN, RGL3, MXD4, WDTC1, TTC7A, AC145141.1, CIITA, SIN3B, ITPR3, NCOR2, OR7E22P, FBLL1, VDR, EP400, CD93, CSK,
MOB3A, TAP2, AMBRA1, MEF2C, UNC93B1, CCDC157, ACAP1, SH3TC2, CSF2RB, MDFIC, PRKCD, CCDC97, HSPA1B, MBD6, ARHGEF10L, ARID1A, CTBP1, RNPEPL1, SPSB1, ZNF710, SBNO2, NPTX1, PRKD2, KAT5, TOM1L2,
DENND3, IL2RB, AHDC1, FRMD8, ZMIZ1, NPEPL1, RIMS3, ERG, FCGR3A, IL18BP, TESK1, HSPA7, GRAMD1A, RAI1, SLC8B1, FGD5, FBXO46, EGLN1P1, SLCO3A1, PRR29, CCDC85C, SUCLA2P1, SPTBN2, SAFB2, EIF4HP1,
FBRS, HNRNPA1L3, CLUHP6, CTC-281F24.3, CAMKK2, MRNIP, PKD1P5, CSNK2B, ARHGAP30, ABCC1, CHMP4B, RCN3, CARD11, EEF1A1P9, PIK3R5, TRIM8, AFDN, NCOA6, MYH14, SLC22A20P, SASH3, WNT10A, SLC44A2, LGMNP1, CEBPB,
ITGB7, UPF1, ITGAL, NOP56, ESRP2, ICOSLG, FMR1, PIP5K1C, DTX2, AC016739.2, STAT5A, TMC8, AKT1, PLEKHO2, PHF8, FAM219A, SLC35A4, CUX1, CHERP, ADCY4, APLNR, RP11-74K11.1, ZNF776, ITPKC, DNAJC5
